Cell type: Intestinal stem cell, Epithelium
Species: Mus musculus
Database: CellMarker 2.0
Cell Ontology: CL:0000034
Papers: Cycling Stem cell Are Radioresistant and Regenerate the Intestine. Cell reports 2020 (PMID 32726617)
Tissue: Epithelium
Condition: normal

Marker genes (8):
- Ascl2 (achaete-scute family bHLH transcription factor 2): experiment (PMID 32726617)
- Gkn3 (gastrokine 3): experiment (PMID 32726617)
- Igfbp4 (insulin-like growth factor binding protein 4): experiment (PMID 32726617)
- Jun (Jun proto-oncogene, AP-1 transcription factor subunit): experiment (PMID 32726617)
- Lgr5 (leucine rich repeat containing G protein coupled receptor 5): experiment (PMID 32726617)
- Lypd8l (LY6/PLAUR domain containing 8 like): experiment (PMID 32726617)
- Olfm4 (olfactomedin 4): experiment (PMID 32726617)
- Pdgfa (platelet derived growth factor, alpha): experiment (PMID 32726617)
